ZNF264 (zinc finger protein 264)
Homo sapiens, ChEA3, ARCHS4 co-expression library

Content: the 300 genes whose expression follows the factor's most closely across public RNA-seq samples

Co-expressed genes (300):
MPV17L, CA5A, TMEM212, ZNF793, ADAMTSL3, WDPCP, SFT2D2, FAM221A, INTU, ZBTB8B, FRK, WTIP, RPAP2, CCDC122, FAM228B, ZNF891, ZNF445, SLC35E3, HELB, PCDHA4, KIAA1328, MIPOL1, ASB3, CCDC125, RPS6KA5,
AGO3, SULT1B1, TSLIG3C, CYSLTR1, CLN5, ODF2L, FSIP2, ASTN2, AP4S1, MCF2L2, ZNF506, ZNF713, OLA1P3, ACOT11, CFAP69, ZBTB8A, TLCD2, LRRC57, ZNF8, ATP9B, ZNF26, ZNF556, CFAP54, NEDD4, C5AR2,
KIR3DX1, SHISA9, HNRNPA1P54, TMEM182, HTN1, ORC4, PKD1L2, ZNF431, ZNF562, RILPL1, NPFFR1, GTF2IRD2, ACBD7, GABPB2, TCAF2, POLR2J3, SLFN12L, METTL21A, MORN3, TCF23, TRIM73, GK5, CFLAR, ABCA9, TIGD1,
CNKSR3, ADAM32, BLOC1S6, HCAR1, ZNF774, TRIM72, MTO1, C2CD3, PCSK7, ZNF587, BCAS4, OPA3, ZNF850, ZNF382, ASPA, MYLK3, KPNA5, SCAND2P, DMAC2L, ZNF37BP, SLC25A16, TOGARAM2, SPATA6L, EXOSC6, ABCC9,
FBXL20, CCDC30, TMEM192, XPNPEP3, HERC2P8, HERC2P5, KCNB1, SH2D3A, PGBD4, FAM227A, TMEM45A, TTC7B, ZNF383, MORC4, RASEF, NMNAT1, NUGGC, SLC9A4, CATSPERG, ZNF674, TCEANC2, EPB41L4A, CA5B, HLA-DQA1, PEAK1,
OR7D2, SLC35A3, ZNF70, KIF6, N4BP2L2, CDKL5, LINC02210, ZNF320, DAPK2, ZNF665, EFCAB12, ZNF37A, FBXO15, ZSCAN30, GRAMD4P3, TMEM266, ZBTB25, HINFP, USP8, AHCY, EYS, INO80C, KCNE4, PEX26, CYB5R5,
PPP5D1P, AP2M1, ATXN3, ALG14, GTF2IP7, IZUMO2, XKR9, ZNF490, ZNF554, ZBTB37, RAD51D, SPIRE2, CNR2, ZNF519, PXMP4, TNRC6B, MBD5, ZNF829, HDGF, PCDHB1, ZNF716, KCNV1, RPL8, LRRC59, GANAB,
MGAT4C, B4GALNT2, GEMIN6, IRGQ, MDM4, EIF5A, RAB1B, TAF8, BTF3, U2AF2, LRRC74B, RGPD5, PHC3, ZNF785, ZNF471, HOOK3, DNAL1, ZNF670-ZNF695, TRAF7, RPL29, LHFPL5, GALR1, HYKK, TEX9, GADL1,
NPHP3, ZNF844, ADGRD2, P2RX5-TAX1BP3, ZNF557, POU5F2, TMEM105, RNFT2, REXO1L1P, PARP15, TBC1D8B, CCDC144A, CCDC169, LRIG2, GSTO2, ZKSCAN3, TCTN1, AKR1B15, MRPS17P1, VPS53, APH1A, CFL1, FGF13, OPHN1, CLN3,
CYP27C1, GLIPR1L2, PRPF19, SRD5A1, GPR137C, SLC27A5, CFAP74, CCT7, CFAP92, SLC26A8, CSPG4P12, ZNF726, FOXL2NB, GNRHR2, OPRD1, SZT2, NELFB, CYB5R4, TRMT9B, MOGAT3, RPP14, BSG, MAS1, ATP10B, ZNF101,
FBXO48, ZNF483, EFHC1, PDZD7, SLC14A2, SZRD1, PES1, PDE11A, NEK5, ZDHHC15, ZNF814, NXNL2, TPH2, SLC25A45, STK33, RASGRP3, NOL9, PTPA, USP5, ZNF621, EPC1, WFDC1, TOR1AIP2, PDE4C, LRCH3,
SPRYD4, TMEM213, TMED9, METTL2B, SCAI, P4HB, EFCAB6, NOS1, CROCCP3, VARS1, PDE12, PHB1, ARPIN, SNRPB, CCDC90B, HEMK1, PDCD6IPP2, PKM, REV3L, PTGR2, VPS13B, SACK1F, DCDC1, INPP5B, ZNF333
